MCC
Homo sapiens, Harmonizome dataset DrugBank Drug Targets

mutated in colorectal cancers. This gene is a candidate colorectal tumor suppressor gene that is thought to negatively regulate cell cycle progression. The orthologous gene in the mouse expresses a phosphoprotein associated with the plasma membrane and membrane organelles, and overexpression of the mouse protein inhibits entry into S phase. Multiple transcript variants encoding different isoforms have been found for this gene. [provided by RefSeq, Jul 2008] (NCBI Entrez Gene Database, 4163)

Link: http://www.drugbank.ca/drugs/DB05282
Set type: drug
Association: protein-drug associations by manual literature curation
Measurement: association by literature curation

Genes (1):
- AIFM1 (apoptosis inducing factor mitochondria associated 1)
